hcp-4 (HoloCentric chromosome binding Protein)
Caenorhabditis elegans, ChIP-Atlas target genes

Method: ChIP-seq peaks within 1 kb of the transcription start site, averaged over public experiments; at most 1,000 genes are listed

Genes ranked by mean peak score (280):
C55C3.8, F39E9.14, C26H9A.3, frm-5.2, srh-246, Y51B9A.5, K08D8.6, K08D8.1, Y57G11C.8, Y62E10A.3, Y71A12B.12, clec-9, ZK1053.2, C53C11.4, Y57G11C.1130, Y1A5A.1, C36E8.6, trf-2, ugt-24, C49A9.6, sdz-19, T13G4.4, Y80D4G.2, sre-47, str-52,
srbc-20, asp-19, Y23H5B.3, fmo-2, srz-32, Y8A9A.2, clec-223, rgs-8.2, Y62H9A.7, Y47H10A.4, C03B1.10, fbxa-75, rgs-8.1, srx-125, cka-2, srv-21, K08E7.8, pck-2, clc-23, Y43F4A.4, arrd-24, clec-47, Y41E3.13, unc-82, irld-1,
egas-1, Y71F9AR.2, Y61B8B.3, snt-5, Y105C5A.10, snf-7, tyr-5, oac-12, Y52D5A.2, elk-2, Y81B9A.2, csp-2, C04F12.7, srt-28, C24B9.3, C17H11.4, C43G2.3, F52G2.3, C04B4.6, srbc-3, act-4, fbxa-221, T05F1.5, ZK643.6, nhr-141,
ZC262.7, catp-1, srsx-6, Y73F4A.1, bath-33, msrp-2, nspa-10, C03H12.1, srx-115, R12A1.3, dpm-1, algn-7, C41G7.15, egl-10, cdk-14, rol-1, R155.3, M01G12.10, gst-35, D2062.1, sto-4, ZK816.3, ttll-9, fkb-1, gtnt-46,
srj-38, etfr-1, vps-41, gtf-2H1, hrg-6, sri-31, sri-28, cpz-1, Y52B11A.8, W02D3.4, W02D3.13, srx-68, nlp-64, nssp-50, F21H12.3, pph-5, Y7A5A.24, mec-6, panl-2, nkcc-1, lin-42, srbc-83, spat-3, F28H6.6, F28F9.3,
W07G1.1, srh-291, fbxa-36, fbxb-71, gst-39, faxc-2, scpl-1, cyb-2.1, sna-1, dmd-9, F54B11.11, vha-13, cpt-3, clec-250, cept-2, T25D1.3, fbxb-35, W07G4.2, R03H10.4, F20E11.7, F44E7.4, gst-10, age-1, Y37D8A.8, T22F3.12,
nhr-226, nhr-115, math-46, F28H1.5, Y57E12AL.2, vamp-8, F30B5.11, C06H5.14, AH10.2, H20E11.3, rif-1.2, ugt-48, srh-171, Y43F8B.3, R31.2, F55B11.5, nhr-225, sri-40, lfi-1, cul-3, clec-174, clec-122, T26C11.2, F35B3.3, unc-50,
ostf-4, cwf-19L2, sra-12, M01G12.5, snb-5, mrps-35, T16A9.3, C17H12.6, srh-19, lido-17, fshr-1, frpr-14, fbxb-106, F14F8.8, trt-1, ifc-2, vps-39, his-66, his-65, his-58, his-57, his-48, his-47, fbxa-106, nssp-40,
Y73B6BL.270, zipt-15, kola-5, set-25, cyp-31A2, sws-1, sig-7, VW02B12L.2, unc-85, trpl-2, cya-2, C33H5.16, hxk-3, his-18, his-17, frpr-13, clec-225, srx-67, par-1, Y106G6E.8, B0238.9, lin-65, Y60A9A.1, npp-25, fbxb-112,
egl-4, ebp-2, dhs-24, ZK896.1, Y39B6A.43, eakr-3, srh-170, dsl-3, Y41D4B.11, B0303.7, pod-1, ZK228.1, Y82E9BR.18, plst-1, fre-1, clec-93, Y73F8A.15, Y73F8A.14, Y37F4.4, Y37F4.2, Y20F4.4, F02D10.6, kin-21, M70.1, F57G4.10,
pif-1, W10C6.2, xbx-4, pqn-80, pkc-1, nhr-70, gck-3, F10D7.5, F10C2.3, C23H5.8, daf-2, Y37F4.3, F59E11.2, Y48G10A.2, Y53F4B.7, F41B4.1, dhs-26, sra-39, sra-38, H12I13.6, F55B11.6, C06A12.19, R10F2.5, R10F2.4, F23A7.3,
Y50D4A.1, rev-3, Y37B11A.3, snu-23, srh-132
